# GO0051607 defense response to virus

Organism: Mus musculus
Source: miEAA, miRWalk GO mature

microRNAs (30):
- mmu-miR-223-3p
- mmu-miR-181a-1-3p
- mmu-miR-26a-5p
- mmu-miR-142a-3p
- mmu-miR-34c-5p
- mmu-miR-195a-5p
- mmu-miR-136-5p
- mmu-miR-324-3p
- mmu-miR-149-5p
- mmu-miR-155-5p
- mmu-miR-34a-5p
- mmu-miR-541-5p
- mmu-miR-362-5p
- mmu-miR-181a-5p
- mmu-miR-449a-5p
- mmu-miR-210-3p
- mmu-miR-340-5p
- mmu-miR-503-5p
- mmu-miR-190a-5p
- mmu-miR-497a-5p
- mmu-miR-221-3p
- mmu-miR-34b-5p
- mmu-miR-134-5p
- mmu-miR-15a-5p
- mmu-miR-146a-5p
- mmu-miR-30e-5p
- mmu-miR-24-3p
- mmu-miR-758-3p
- mmu-miR-16-5p
- mmu-miR-124-3p
